# Angopril

Organism: Homo sapiens
Source: DSigDB
Evidence: text mining of abstracts

Genes named with it (1):
- APP (amyloid beta precursor protein): PMID 24260442, 22805236, 20592218, 20592218, 20592218
